Organism: Homo sapiens
Source: Enrichr library PFOCR Pathways 2023
Set type: genes read from a pathway figure of a published paper
Resource: https://pfocr.wikipathways.org/

Genes (13):
- IGF1 (insulin like growth factor 1)
- BAD (BCL2 associated agonist of cell death)
- ULK1 (unc-51 like autophagy activating kinase 1)
- TSC1 (TSC complex subunit 1)
- MTOR (mechanistic target of rapamycin kinase)
- ULK2 (unc-51 like autophagy activating kinase 2)
- SHE (Src homology 2 domain containing E)
- XIAP (X-linked inhibitor of apoptosis)
- TSC2 (TSC complex subunit 2)
- PDK1 (pyruvate dehydrogenase kinase 1)
- RHEB (Ras homolog, mTORC1 binding)
- RICTOR (RPTOR independent companion of MTOR complex 2)
- ELK1 (ETS transcription factor ELK1)

Set: PMC3712043 F1
Study: PMC3712043
